# Retrograde endocannabinoid signaling

Organism: Rattus norvegicus
Source: miEAA, KEGG mature

microRNAs (7):
- rno-miR-30e-5p
- rno-miR-350
- rno-miR-7a-5p
- rno-miR-181a-5p
- rno-miR-327
- rno-miR-24-3p
- rno-miR-290
